Relations of Homo sapiens MIR1292 in curated interaction databases, through Pathway Commons

MIR1292 interacts with NUP43 (BioGRID) [PMID 26912792]; RIGI (BioGRID) [PMID 32513696].